PAX1 (paired box 1)
Homo sapiens, ChEA3 tissue library, fibroblast

Content: genes co-expressed with the factor in samples of this tissue

Co-expressed genes (300):
RP3-455H14.1, RP11-480O10.2, RP5-994D16.11, EFR3B, ELAVL4, RP11-334E6.2, KIAA1210, GRIN2A, FBXL17, PPM1N, CD226, DCUN1D3, KLHL30, CNKSR2, BCDIN3D, RP11-93O17.2, TIMM50, FAM184B, SLITRK4, SPATA17, SPATA4, BTBD7P1, ARID3A, MARVELD3, PRCP,
SYT14, U2AF1L4, SULT1A1, ADH6, LRRC37A, SDC3, CTD-2299E8.1, STRIP2, ZNF268, TNFRSF25, ERBB3, RNASEH2B, DNASE1, AC000367.1, RP11-113I24.1, FGF8, ZNF578, CFAP157, RSKR, CADPS, PDGFA, C16orf54, FADS3, LRRC4C, LANCL3,
ZNF397, GPR85, ARHGEF26, TNFRSF13C, MTHFD2P1, PDE11A, RNF122, ZNF280B, ITPRIPL1, TRIM41, PTGIR, LLNLF-187D8.1, SRCIN1, PAX5, ZDHHC15, RPGRIP1, AMER3, TRIM72, HDHD3, MIA2, ERCC4, CD47, TOX4, NOG, NEUROD1,
SHROOM1, PCDHB1, MYOG, PER2, MOGAT3, RP11-43P5.1, EEF1A1P31, WNT3, PLD5, CDC27P1, C10orf67, RSRC1, CHST5, HMGN1P14, ZNF100, MIX23, FMR1, STK31, TIAL1, DPP6, UBTFL9, RGS9, PCNX2, KCNJ3, HNRNPA1P53,
RP11-473P24.2, RAB12, PCDH17, CCR4, ADNP, PAK3, RP11-44M6.3, BTBD9, ZNF652, PCDH9, ZNF333, TRPM4, ZNF70, CACNA1A, GDPGP1, SCUBE1, LIPH, IL5RA, BAP1, CASZ1, NLGN3, RBM22P2, FGF12, GJD2, AC073055.2,
OR7E126P, PGBD4, GPR35, RP11-503N18.5, CSMD1, CELF4, FGF18, PTAFR, RP11-403E24.1, COL19A1, FAM110B, XKR4, CPLX2, SHOX, OR51B4, PRRT2, RHD, SPINT2, SSH1, TIPE1, LYPD4, USF1, SLC26A4, UNC93B8, HIF3A,
MPZL3, HOMER2, HNRNPA1P54, KSR2, HAUS5, RBFOX3, GFRA2, DAW1, RP11-451G4.2, HNRNPKP5, GRM3, METTL16, RUNX3, FARSBP1, EMX2, VAMP2, KXD1, ZBTB20, PPIL6, ZSWIM1, CTD-2013N17.1, GPLD1, COMMD4, PPARA, HNRNPA1P40,
CT55, RAD51C, TTC39C, NOX4, CNR2, LTB4R, AHDC1, MARVELD2, ELAVL3, MRPS23, TTC7B, RP4-569D19.5, CADM2, HTATSF1P1, RPSAP65, THRB, RP11-38O23.4, SNRPGP10, ZC2HC1C, CT476828.20, ITGAX, FILIP1, SLC3A1, MAFF, KLLN,
KCNMB1, KLHL34, FFAR2, CARD8, UBBP3, FAM124A, DENND4A, NMD3, RALYL, SLITRK5, SLC35F1, CACNG2, LA16C-3G11.7, RAD54L2, DR1, ANKS1B, ZNF546, SERTAD4BP, GPATCH2, RP11-160C18.2, EYA1, ACVR2A, REXO1L3P, CFAP47, SLC25A48,
ZNF26, CCNC, BPNT1, AL513523.1, AL513523.2, ZNF527, GPRASP3P1, RP11-354K4.1, B4GALT1, KCNG2, RP11-286N22.8, EMP2, CCDC180, RPL18AP16, STARD9, CACNA1E, NWD2, CAMK2B, AP3B2, C3P1, TMEM144, BIRC3, PLEKHA3, MDGA2, STAG2,
LRRTM3, PIGX, KANK1, RAD52, USP17L7, AC009299.4, LPIN3, HSPA8P20, AC083899.1, TTLL5, PRAMEF17, ACSF3, GABBR2, SLC17A8, CLEC2L, HNRNPA1P66, RPL7AP73, NOCT, SCYL3, KRT18P46, SPATA31D5P, ZNF570, GCNT3, MYO9A, CTD-2369P2.10,
SIX6, FAF2P1, ATP5PBP2, MACC1, ZNF320, SCN2B, KLF2P4, KCNJ1, RP11-321E2.2, MTND5P19, RPL12P43, DRD2, WWP1P1, POU1F1, CYCSP35, PDZD7, SENP2, RPL12P40, CT476828.21, CT476828.5, AC004159.1, ABC7-42418200C9.1, OR6C2, GABRD, DAAM1
